ZSCAN25 (zinc finger and SCAN domain containing 25)
Homo sapiens, ChEA3 tissue library, ovary

Content: genes co-expressed with the factor in samples of this tissue

Co-expressed genes (300):
EFEMP2, RPTOR, LLGL1, LRPAP1, PFKL, ZSWIM4, MGRN1, DNAJC5, ACACB, ZBTB45P1, UCK1, INTS1, ANKRD20A11P, BRD4, ATN1, SNX21, RFX1, TCEA2, TSC2, NTN3, ADGRL1, CTD-2192J16.24, ZNF513, TIMM29, MIB2,
PCNX3, CLIP3, PDZD4, WDR24, WDR6, FGFRL1, TBL2, SCARF2, KCNJ12, DTX2P1, RIPOR3, ZNF335, SYS1, ADRA2C, NOTCH3, TTYH3, PASK, TMEM39B, FOXO3B, GAS1, CRIPAK, SH3TC1, PTPN23, LCNL1, METTL13,
ANAPC5, CICP14, WFS1, FAM43A, EMC10, TSPAN32, KCNT1, ARHGEF17, ABCA2, FNTB, AKT1, IRF2BPL, SNED1, ZNF618, LFNG, NOTCH1, LRP3, SV2B, HCFC1, VWF, PLXNA1, CCDC71, IDUA, PKD1P1, RUNX1,
TNK2, B4GALNT4, RHBDF1, TMEM201, TNFRSF1A, ULK1, SDK2, ZNF316, GATD3, MATN4, JAG2, IGSF9B, SBNO2, MGAT3, XAB2, COL6A2, FLRT1, DNAAF5, NCDN, ARVCF, GLIS2, LIMS2, H4C16, H4C14, INF2,
CACNA2D2, COL6A1, MOV10, MN1, AC007389.1, SLC12A7, ALKBH4, CD276, FOXK1, LMTK1, NCOR2, MYADML2, TNFRSF25, MOB2, B4GALT7, UNC5B, ELOA3P, TRIM46, POU6F2, NPEPL1, RBBP8NL, PIGQ, PEX10, LRRTM1, PALM3,
ATP13A1, CD40, ASPNAT, ACTR1B, DGKQ, ZIC4, ADAM8, CC2D1A, RP11-1212A22.1, RP11-603B24.2, GGTLC2, HACL2, SLC6A8, AHDC1, PRDM15, HS6ST1P1, ABCD1, ABHD16B, TESK1, AC012362.3, LAMA5, LRP5, FBXL14, PTPRU, PRKCZ,
SCN5A, AVPR2, NEURL4, ZIC1, CTDSP1, C1QTNF4, ESPN, ABHD8, GRIK5, MEIS1, XXCOS-LUCA11.5, NTHL1, DCAF15, DIP2A, PRICKLE3, PVALEF, WDR86, TP53TG5, GPR146, ZBTB46, SCAP, PKD1P6, ADGRE5, PTGER1, MEGF6,
EIF4H, TBCD, ZNF628, GPR162, SSPOP, TRMT61A, PACS2, FZD10, PLEKHF1, PCGF2, VASN, GTPBP6, GLI2, LRFN3, SLC26A1, SETD1B, RTN4R, MCF2L, BRF1, TMEM175, OBSCN, POLR2A, CHFR, CASKIN2, MYO9B,
NAA60, GAK, PLEKHG5, TNRC18, NOD2, MED16, INSR, KDM4B, CNTFR, VPS51, ISLR, TMEM8B, AC079112.1, WIZ, SIX5, IKBKG, WNT9A, FAM174C, MAMDC4, TPPP, PGAP3, CASZ1, RBM38, DMPK, CD248,
EHMT1, ZNF703, PNMA8B, MAPK8IP3, ZNF710, OVOL3, PYCARD, PRDM16, LCN10, RP11-697E2.12, PREX1, H2AC18, ZBTB12, WNK2, ACVR1B, MEX3A, ODAD3, SPOPL, RTEL1-TNFRSF6B, SLC13A4, TSPEAR, CLDN3, AC127070.1, CIMAP1B, TMC5,
TELO2, UTP3, PLXNB1, ROR2, QTRT1, MLC1, RXRA, PKN1, MRI1, ADAMTS10, FSCN2, AMDHD2, KCNH2, LCN8, CSAD, DIPK1B, H4C1, ABTB1, LMX1B, UBAP1L, SLC2A10, IGSF8, SCRN2, PPP1R13B, CACNA1B,
SPTBN2, CHRNG, RP11-578F21.2, FBLN2, VEGFB, HDAC4, FGD5, IL4I1, FCGBP, MED26, FZD2, ASPSCR1, CORO1B, NFIX, GJC2, ADAMTSL2, MAP1S, NRXN2, PCDHA12, CROCC, RASSF10, ARMC5, DSPP, CTD-2105E13.6, NEU4
